MBD5 (methyl-CpG binding domain protein 5)
Homo sapiens, TransmiR v3, ChIP-seq

Level 1: binding at a predicted promoter (13):
- hsa-mir-6719
- hsa-mir-1302-3
- hsa-mir-4999
- hsa-mir-6796
- hsa-mir-12136
- hsa-mir-30b
- hsa-mir-30d
- hsa-mir-4530
- hsa-mir-5188
- hsa-mir-3143
- hsa-mir-5088
- hsa-mir-1302-10
- hsa-mir-6799

Level 2: binding at a promoter supported by high-throughput data (50):
- hsa-mir-1236
- hsa-mir-1248
- hsa-mir-1290
- hsa-mir-1292
- hsa-mir-301a
- hsa-mir-3064
- hsa-mir-3162
- hsa-mir-3611
- hsa-mir-3677
- hsa-mir-3909
- hsa-mir-3940
- hsa-mir-454
- hsa-mir-4642
- hsa-mir-4646
- hsa-mir-4647
- hsa-mir-4651
- hsa-mir-4666a
- hsa-mir-4695
- hsa-mir-4730
- hsa-mir-4748
- hsa-mir-4749
- hsa-mir-4750
- hsa-mir-5001
- hsa-mir-5047
- hsa-mir-548aw
- hsa-mir-548d-1
- hsa-mir-555
- hsa-mir-6125
- hsa-mir-630
- hsa-mir-638
- hsa-mir-641
- hsa-mir-648
- hsa-mir-6741
- hsa-mir-6751
- hsa-mir-6755
- hsa-mir-6759
- hsa-mir-6766
- hsa-mir-6769a
- hsa-mir-6786
- hsa-mir-6791
- hsa-mir-6793
- hsa-mir-6816
- hsa-mir-6857
- hsa-mir-6859-3
- hsa-mir-6894
- hsa-mir-6895
- hsa-mir-7106
- hsa-mir-7705
- hsa-mir-8072
- hsa-mir-940
